PLCXD2 (Homo sapiens): relations recorded in MSigDB transcription factor motif sets

PLCXD2 has its expression controlled by ESRRA; FOXO4; GATA1; PAX3; SMAD3; SMAD4; TCF3.